Organism: Danio rerio
Source: Gene Ontology annotations
Aspect: biological process
Evidence codes: IEA electronic annotation

Genes annotated directly (1):
- haspin (histone H3 associated protein kinase): involved in, IEA

Further genes annotated to more specific terms (43):
abraxas1 aurkb aven babam1 babam2 bub1 bub1ba bub1bb ccnd1 cdkn1ba chek1 chfr chmp4bb dlg1a dlg1b dtl e2f7 fbxo5 gpr132a gpr132b ints3 kank2 kntc1 miip mre11a
mrnip myo16 nabp1a nabp2 nbn pdik1l rad17 spdl1 tex14 ticrr topbp1 ttk waca wee1 znf207a znf207b znf830 zwilch

GO term: negative regulation of mitotic cell cycle phase transition
Any process that stops, prevents or reduces the frequency, rate or extent of mitotic cell cycle phase transition.
Identifier: GO:1901991
Synonyms: down regulation of mitotic cell cycle phase transition; down-regulation of mitotic cell cycle phase transition; downregulation of mitotic cell cycle phase transition
Parent terms: is a negative regulation of mitotic cell cycle; is a negative regulation of cell cycle phase transition; is a regulation of mitotic cell cycle phase transition
Regulates: negatively regulates mitotic cell cycle phase transition
Child terms with annotated genes: negative regulation of exit from mitosis (1); negative regulation of G2/M transition of mitotic cell cycle (24); negative regulation of mitotic metaphase/anaphase transition (11); negative regulation of G1/S transition of mitotic cell cycle (8)
